Organism: Homo sapiens
Source: Enrichr library Rare Diseases AutoRIF Gene Lists
Set type: genes associated with a disease
Resource: https://amp.pharm.mssm.edu/geneshot/

Genes (30):
ADM APC ARC BCL2 BCL2L1 BCL6 BCR CASP3 CBL CD19 CD2 CD5 CD79A CDA CDK4 DRC1 ECM1 FGF2 FH GAL GAN IL1RN MCL1 MKI67 MYC
NODAL SRI TGFB1 TGFB2 UCHL1

Gene list: Lymphoma small cleaved-cell follicular
